anterior/posterior axon guidance
Danio rerio, Gene Ontology annotations

The process in which the migration of an axon growth cone is directed to a specific target site along the anterior-posterior body axis in response to a combination of attractive and repulsive cues. The anterior-posterior axis is defined by a line that runs from the head or mouth of an organism to the tail or opposite end of the organism.

Identifier: GO:0033564
Synonyms: anterior-posterior axon guidance; anterior/posterior axon pathfinding
Parent terms: is a axon guidance
Child terms with annotated genes: dorsal spinal cord interneuron posterior axon guidance (1); dorsal spinal cord interneuron anterior axon guidance (1)
Aspect: biological process
Evidence codes: IBA biological aspect of ancestor; IGI genetic interaction; IMP mutant phenotype

Genes annotated directly (6):
- dcc (DCC netrin 1 receptor): acts upstream of or within, IGI with ZFIN:ZDB-GENO-100622-2, ZFIN:ZDB-MRPHLNO-070328-5 PMID:19605629; IGI with ZFIN:ZDB-GENO-100622-2, ZFIN:ZDB-MRPHLNO-070330-1 PMID:19605629
- extl3 (exostosin like glycosyltransferase 3): acts upstream of or within, IGI with ZFIN:ZDB-GENO-110803-4 PMID:19605629
- fzd3a (frizzled class receptor 3a): acts upstream of or within, IMP PMID:27955617
- scrib (scribble planar cell polarity protein): acts upstream of or within, IMP PMID:27955617
- unc5a (unc-5 netrin receptor A): involved in, IBA
- vangl2 (VANGL planar cell polarity protein 2): acts upstream of or within, IMP PMID:27955617

Further genes annotated to more specific terms (2):
- lhx9 (LIM homeobox 9)
- lhx1a (LIM homeobox 1a)
